fucose transmembrane transporter activity
Mus musculus, Gene Ontology annotations

Enables the transfer of fucose from one side of a membrane to the other. Fucose is 6-deoxygalactose and has two enantiomers, D-fucose and L-fucose.

Identifier: GO:0015150
Parent terms: is a hexose transmembrane transporter activity
Aspect: molecular function
Evidence codes: IDA direct assay

Genes annotated directly (1):
- Slc2a1 (solute carrier family 2 (facilitated glucose transporter), member 1): enables, IDA (occurs in plasma membrane; has target start location extracellular region; has target end location cytosol) PMID:36423686
